Lithobates pipiens: curated Gene Ontology annotations
Source: UniProt-GOA
Evidence codes: EXP inferred from experiment; IDA direct assay; ISS sequence or structural similarity

11-cis retinal binding (molecular function, GO:0005502)
- RHO (Rhodopsin): enables, ISS

G protein-coupled photoreceptor activity (molecular function, GO:0008020)
- RHO: enables, ISS

cell adhesion mediator activity (molecular function, GO:0098631)
- MIP (Lens fiber major intrinsic protein): enables, ISS

water channel activity (molecular function, GO:0015250)
- MIP: enables, ISS

G protein-coupled opsin signaling pathway (biological process, GO:0016056)
- RHO: involved in, ISS

absorption of visible light (biological process, GO:0016038)
- RHO: involved in, ISS

defense response (biological process, GO:0006952)
- Q90WP7 (Peptide leucine arginine): involved in, IDA PMID:14636071

defense response to Gram-negative bacterium (biological process, GO:0050829)
- P82841 (Brevinin-1Pa): involved in, IDA PMID:10651828

defense response to Gram-positive bacterium (biological process, GO:0050830)
- P82841: involved in, IDA PMID:10651828
- Q90WP7: involved in, IDA PMID:14636071

defense response to fungus (biological process, GO:0050832)
- P82841: involved in, IDA PMID:10651828
- Q90WP7: involved in, IDA PMID:14636071

homotypic cell-cell adhesion (biological process, GO:0034109)
- MIP: involved in, ISS

maintenance of lens transparency (biological process, GO:0036438)
- MIP: involved in, ISS

positive regulation of insulin secretion (biological process, GO:0032024)
- P82841: involved in, IDA PMID:16138858

positive regulation of mast cell degranulation (biological process, GO:0043306)
- P82841: involved in, IDA PMID:6149958

ribosomal large subunit biogenesis (biological process, GO:0042273)
- gtf3a (Transcription factor IIIA): involved in, ISS

transducin-mediated opsin signaling pathway (biological process, GO:0141190)
- RHO: involved in, ISS

water transport (biological process, GO:0006833)
- MIP: involved in, ISS

anchoring junction (cellular component, GO:0070161)
- MIP: located in, ISS

extracellular region (cellular component, GO:0005576)
- P82848 (Temporin-1P): located in, EXP PMID:10651828
- P82841: located in, IDA PMID:16138858
- Q90WP7: located in, IDA PMID:11099505
- P82846 (Esculentin-2P): located in, EXP PMID:10651828

membrane (cellular component, GO:0016020)
- RHO: located in, ISS

photoreceptor disc membrane (cellular component, GO:0097381)
- RHO: located in, ISS

plasma membrane (cellular component, GO:0005886)
- MIP: located in, ISS
- RHO: located in, ISS
